Curated Gene Ontology annotations of one organism
Evidence codes: EXP inferred from experiment

guanylate cyclase activity (molecular function, GO:0004383)
- pycC (Uridylate cyclase): enables, EXP PMID:34644530

Organism: Propioniciclava tarda
